12393520-Table5
Homo sapiens, Harmonizome dataset GeneSigDB Published Gene Signatures

Study: PMID:12393520
Link: http://genesigdb.org/genesigdb/signaturedetail.jsp?signatureId=12393520-Table5
Set type: PubMedID
Association: gene-PubMedID associations by PubMedID of publication reporting gene signature
Measurement: association by data aggregation

Genes (49):
ADM AMPD3 ANP32B APLP2 ARHGAP45 ATP6V1B2 B4GALT1 BIRC3 CAT CKS2 CSK CST3 CXCL12 CXCR4 DDB2 DEFA1B DNMT1 DYNLT1 FCGRT FRZB FUCA1 GPX1 H2AC19 H2AC8 HMGA1
HSD17B8 IFNGR2 ITGA6 KIAA0513 MAP4K1 MARCKS MRPL23 MRPS27 NAGLU NUCB2 PF4 PPBP PRCP PTPN7 RALY RB1 S100A4 SELENOP SNRPB SPINT2 TCN2 TIAM1 TIMP2 TNFAIP3
